Organism: Rattus norvegicus
Source: Rat Genome Database Pathway Ontology annotations
Evidence codes: IDA direct assay; ISO sequence orthology

Genes annotated directly (12):
- Cad (carbamoyl-phosphate synthetase 2, aspartate transcarbamylase, and dihydroorotase): ISO PMID:15096496
- Cmpk1 (cytidine/uridine monophosphate kinase 1): ISO PMID:12678497
- Cmpk2 (cytidine/uridine monophosphate kinase 2): IDA PMID:192455
- Ctps1 (CTP synthase 1): ISO PMID:12678497
- Ctps2 (CTP synthase 2): ISO PMID:20739275
- Dhodh (dihydroorotate dehydrogenase): ISO PMID:15096496
- Nme1 (NME/NM23 nucleoside diphosphate kinase 1): ISO PMID:11768308
- Nme2 (NME/NM23 nucleoside diphosphate kinase 2): ISO PMID:11768308
- Nme3 (NME/NM23 nucleoside diphosphate kinase 3): ISO PMID:11768308
- Nme4 (NME/NM23 nucleoside diphosphate kinase 4): ISO PMID:11768308
- Nme6 (NME/NM23 nucleoside diphosphate kinase 6): ISO PMID:11768308
- Umps (uridine monophosphate synthetase): ISO PMID:15096496

Pathway: de novo pyrimidine biosynthetic pathway
In the de novo biosynthetic pathway, pyrimidines are synthesized from simple precursors. Six reactions carried out by three enzymes in higher eukaryotes result in the formation of UMP, the precursor of all other pyrimidine nucleotides.
Identifier: PW:0000862
Parent terms: is a pyrimidine biosynthetic pathway
